# ZNF385A (zinc finger protein 385A)

Organism: Homo sapiens
Source: ChEA3 tissue library, cervix
Content: genes co-expressed with the factor in samples of this tissue

Co-expressed genes (300):
DMTN, AC112497.1, CAMSAP3, SSTR5, NR1H2, SPATC1L, FCHO1, RP13-128O4.3, RAB40C, OTX1, MED25, HMG20B, RP1-4G17.5, ORAI1, BTBD2, LYPD3, MIF, ATN1, GRIN2D, RRAS, FKBP8, ZNF579, ZNF358, RNF44, RAB11B,
AMHR2, BARX1, SERPINF2, C1QL1, SAMD10, TICAM1, ARL8A, MEF2B, MBD6, FXYD5, FBXL16, FAAHP1, BCKDK, ITPKA, GARIN5A, MCRIP2P1, MAP1S, CALY, DLX4, RP11-565P22.6, PEMT, ZNF768, WBP2, TLE5, SAMD1,
RP11-5A19.5, RAD23A, LHPP, CAMK2N2, SF3A2, CCDC124, DOK4, CTD-2587H24.4, PDGFB, CHERP, RHOT1P3, LPAR2, SBK2, ARID3C, ZNRF2P1, MATK, TTC9B, KRTAP5-1, TMEM92, ANXA11, HEY2, RTL8A, HOXC13, KRT83, TSC22D4,
EFNA2, RNF208, CAPG, HSPBP1, ELF4, DNAAF3, RAB5C, RPL18, SETD1A, ZG16B, ZNF524, PIERCE1, RPS11, AC005077.14, SLC25A6, SOX18, GNMT, PPDPF, CARM1, ZNF865, METTL26, PRR14, PRTN3, TRIP10, DDA1,
ZYX, PLPPR2, FA2H, ARAF, CYP2S1, ZNF653, TNFRSF1A, ALG3, RPS16, PRR12, C6orf136, MLF2, KLK1, FAM171A2, NR2F6, AL161905.1, LTBR, PRKAR1B, RARA, ATP6V0C, RP11-80H5.5, IQSEC2, B4GALT3, CCDC166, CDC37,
MPG, THAP4, NR1D1, PRKCSH, ADIPOR1, CCDC86, LMAN2, DDX54, AC009065.1, ARRDC2, SHD, ZNF784, TWF2, AC006011.4, PCGF2, P2RX6P, SPACDR, FOXF2, PTPN23, PRICKLE3, ELK1, CRTC2, DNAAF5, EMD, RAVER1,
SIN3B, SAP25, RP11-550C4.4, PRKCG, CAPNS1, SEZ6L2, BBLN, TCF3, ANO8, MRPL4, S1PR4, LRP5, TEAD4, YIPF2, LY6K, RPL28, WBP1LP2, MMP15, CRIP1, PLIN3, FAM131C, SH2B2, SCAF1, AC003006.7, SHKBP1,
CST3, EFNA3, C3, FSCN1, PPAN-P2RY11, FAM222B, ARHGDIA, MAP2K7, CLDN9, ATXN2L, CCNO, TAF6, IGLJCOR18, ZNF777, EMC6, TESC, CPTP, MEN1, HSD3B7, CCDC116, VKORC1, ATP5MC2, PPP1R14D, SF3B4, GPX4,
ATP5MF-PTCD1, GPX1, TMCC2, RTN4RL2, RP11-474G23.1, CCDC102A, FAM78A, HSD17B1P1, TUFM, UBQLN4, PFN1, NFKBIL1, SCAMP2, EEF2, RP11-566K11.2, RPL36, TESK1, GDI1, FBRSL1, SGTA, USF2, AC068134.10, ISOC2, MAP3K10, EEFSEC,
ALDOA, RP11-156P1.2, WIZ, ARF1, EIF3G, ST20-MTHFS, FAM151A, MRPL43, EVPLL, CYB5R3, TMUB1, MINK1, NLRX1, SLC45A3, PTBP1, BNIP5, NOC4L, NICOL1, MYO1A, UCN, S100A11, STXBP2, CDC34, BCL9L, LRRC26,
AGPAT1, GDPD3, CDC42EP1, GIT1, CYBA, PYCR1, FURIN, UBL7, AGPAT2, UBE2M, MSLN, ZNF296, BORCS8-MEF2B, MRPL28, SORBS3, DAXX, INO80B, MDH2, RP11-5P18.10, FNTB, MISP, PEX14, AKT1S1, PITPNM3, POMGNT2,
GADD45GIP1, P2RY11, CCDC120, CTDNEP1, STX4, CDR2L, TRIR, RHOC, DUSP9, UBQLN4P1, PHETA1, FRS3, DOT1L, ZMIZ2, MAPK3, CCER2, HMGA1, MGLL, ALDOC, RP11-259G18.1, BAG6, SMARCA4, EEF1E1-BLOC1S5, CMTM1, NPRL3
